Bcl11b (B cell leukemia/lymphoma 11B) (part 4 of 4)
Mus musculus, TFLink, small- and large-scale evidence

Targets, continued:
Sh2d3c, Sh2d5, Sh3bgr, Sh3bgrl, Sh3bgrl2, Sh3bgrl3, Sh3bp1, Sh3bp2, Sh3bp4, Sh3bp5, Sh3bp5l, Sh3d19, Sh3gl1, Sh3gl3, Sh3glb1, Sh3glb2, Sh3kbp1, Sh3pxd2a, Sh3pxd2b, Sh3rf1, Sh3rf3, Sh3tc1, Sh3yl1, Shank1, Shank2,
Shank3, Sharpin, Shb, Shc1, Shc3, Shc4, Shcbp1, Shcbp1l, She, Shf, Shfl, Shisa3, Shisa4, Shisa5, Shisa7, Shisal2a, Shisal2b, Shkbp1, Shld1, Shld2, Shmt1, Shmt2, Shoc1, Shoc2, Shox2,
Shpk, Shprh, Shq1, Shroom2, Shroom3, Shroom4, Siae, Siah1a, Siah1b, Siah2, Sidt1, Sidt2, Siglec1, Sigmar1, Sik1, Sik2, Sik3, Sike1, Sil1, Sim2, Simc1, Sin3a, Sin3b, Sinhcaf, Sipa1,
Sipa1l1, Sipa1l2, Sipa1l3, Sir2l1, Siral2, Sirpa, Sirt1, Sirt2, Sirt3, Sirt4, Sirt6, Sirt7, Sit1, Siva1, Six1, Six4, Six5, Ska1, Ska2, Ska3, Skap1, Skap2, Ski, Skic2, Skic3,
Skic8, Skil, Skor2, Skp1, Skp2, Sla, Sla2, Slain1, Slain2, Slamf1, Slamf6, Slamf7, Slamf9, Slbp, Slc10a3, Slc10a7, Slc11a1, Slc11a2, Slc12a2, Slc12a3, Slc12a4, Slc12a5, Slc12a6, Slc12a7, Slc12a8,
Slc12a9, Slc13a3, Slc13a5, Slc14a1, Slc14a2, Slc15a3, Slc15a4, Slc16a1, Slc16a10, Slc16a11, Slc16a13, Slc16a14, Slc16a2, Slc16a3, Slc16a5, Slc16a6, Slc17a5, Slc17a6, Slc17a7, Slc17a8, Slc17a9, Slc18a1, Slc18a2, Slc18b1, Slc19a1,
Slc19a2, Slc1a1, Slc1a2, Slc1a3, Slc1a4, Slc1a5, Slc1a7, Slc20a1, Slc20a2, Slc22a12, Slc22a14, Slc22a15, Slc22a16, Slc22a17, Slc22a21, Slc22a23, Slc22a3, Slc22a4, Slc22a5, Slc23a2, Slc23a4, Slc24a3, Slc25a1, Slc25a10, Slc25a11,
Slc25a12, Slc25a13, Slc25a14, Slc25a15, Slc25a16, Slc25a17, Slc25a19, Slc25a2, Slc25a20, Slc25a22, Slc25a23, Slc25a24, Slc25a25, Slc25a26, Slc25a27, Slc25a28, Slc25a29, Slc25a3, Slc25a30, Slc25a32, Slc25a33, Slc25a35, Slc25a36, Slc25a38, Slc25a39,
Slc25a4, Slc25a40, Slc25a42, Slc25a43, Slc25a44, Slc25a45, Slc25a46, Slc25a48, Slc25a5, Slc25a51, Slc25a53, Slc25a54, Slc26a10, Slc26a11, Slc26a2, Slc26a6, Slc27a2, Slc27a3, Slc27a4, Slc27a6, Slc28a2, Slc28a2b, Slc28a3, Slc29a1, Slc29a2,
Slc29a3, Slc2a1, Slc2a10, Slc2a13, Slc2a3, Slc2a4, Slc2a6, Slc2a8, Slc2a9, Slc30a1, Slc30a2, Slc30a3, Slc30a4, Slc30a5, Slc30a6, Slc30a7, Slc30a9, Slc31a1, Slc31a2, Slc32a1, Slc33a1, Slc33a2, Slc34a3, Slc35a1, Slc35a2,
Slc35a3, Slc35a4, Slc35a5, Slc35b1, Slc35b2, Slc35b3, Slc35b4, Slc35c1, Slc35d1, Slc35d2, Slc35d3, Slc35e1, Slc35e2, Slc35e3, Slc35e4, Slc35f2, Slc35f3, Slc35f5, Slc35f6, Slc35g1, Slc35g2, Slc35g3, Slc35h1, Slc36a1, Slc36a4,
Slc37a1, Slc37a2, Slc37a3, Slc37a4, Slc38a1, Slc38a10, Slc38a11, Slc38a12, Slc38a2, Slc38a3, Slc38a6, Slc38a7, Slc38a8, Slc38a9, Slc39a1, Slc39a10, Slc39a11, Slc39a13, Slc39a14, Slc39a2, Slc39a3, Slc39a4, Slc39a5, Slc39a6, Slc39a7,
Slc39a8, Slc39a9, Slc3a2, Slc40a1, Slc41a1, Slc41a2, Slc41a3, Slc43a1, Slc43a2, Slc43a3, Slc44a1, Slc44a3, Slc44a4, Slc45a1, Slc45a3, Slc45a4, Slc46a1, Slc46a3, Slc47a1, Slc47a2, Slc48a1, Slc49a4, Slc4a10, Slc4a11, Slc4a1ap,
Slc4a2, Slc4a3, Slc4a5, Slc4a7, Slc4a8, Slc50a1, Slc51a, Slc52a2, Slc52a3, Slc5a11, Slc5a3, Slc5a4a, Slc5a4b, Slc5a5, Slc5a6, Slc5a9, Slc60a1, Slc60a2a, Slc60a2b, Slc60a2c, Slc61a1, Slc66a1, Slc66a2, Slc66a3, Slc67a1,
Slc67a2, Slc68a1, Slc68a2, Slc6a11, Slc6a12, Slc6a13, Slc6a18, Slc6a19, Slc6a20b, Slc6a21, Slc6a4, Slc6a5, Slc6a6, Slc6a8, Slc6a9, Slc71a2, Slc72a1, Slc75a1, Slc7a1, Slc7a11, Slc7a3, Slc7a4, Slc7a5, Slc7a6, Slc7a6os,
Slc7a7, Slc7a8, Slc8a2, Slc8b1, Slc9a1, Slc9a4, Slc9a5, Slc9a6, Slc9a7, Slc9a8, Slc9a9, Slc9b1, Slc9b2, Slc9d1, Slco1b2, Slco1c1, Slco2b1, Slco3a1, Slco4a1, Slf1, Slf2, Slfn1, Slfn2, Slfn3, Slfn5,
Slfn8, Slfn9, Slirp, Slit1, Slit2, Slitrk2, Slitrk5, Slk, Slmap, Slpi, Sltm, Slu7, Slx1b, Slx4, Slx4ip, Slx9, Smad1, Smad2, Smad3, Smad4, Smad5, Smad6, Smad7, Smagp, Smap1,
Smap2, Smarca4, Smarca5, Smarcad1, Smarcal1, Smarcb1, Smarcc1, Smarcc2, Smarcd1, Smarcd2, Smarcd3, Smarce1, Smbd1, Smc1a, Smc2, Smc3, Smc4, Smc5, Smc6, Smchd1, Smco2, Smcr8, Smdt1, Smg1, Smg5,
Smg6, Smg7, Smg8, Smg9, Smim1, Smim10l1, Smim10l2a, Smim11, Smim12, Smim13, Smim14, Smim15, Smim17, Smim19, Smim20, Smim24, Smim26, Smim29, Smim3, Smim30, Smim33, Smim35, Smim5, Smim7, Smim8,
Smn1, Smndc1, Smo, Smoc1, Smok2b, Smox, Smpd1, Smpd2, Smpd3, Smpd4, Smpd5, Smpdl3b, Sms, Smtn, Smu1, Smurf1, Smurf2, Smyd1, Smyd2, Smyd3, Smyd4, Smyd5, Snai1, Snai2, Snai3,
Snap23, Snap25, Snap29, Snap47, Snap91, Snapc1, Snapc2, Snapc3, Snapc4, Snapc5, Snapin, Sncaip, Sncb, Snd1, Snf8, Snhg11, Snhg16, Snip1, Snn, Snrk, Snrnp200, Snrnp25, Snrnp27, Snrnp35, Snrnp40,
Snrnp48, Snrnp70, Snrpa, Snrpa1, Snrpb, Snrpb2, Snrpc, Snrpd1, Snrpd2, Snrpd3, Snrpe, Snrpf, Snrpg, Snrpn, Snta1, Sntb1, Sntb2, Sntg1, Sntg2, Sntn, Snu13, Snupn, Snw1, Snx1, Snx10,
Snx11, Snx12, Snx13, Snx14, Snx15, Snx16, Snx17, Snx18, Snx19, Snx2, Snx20, Snx21, Snx22, Snx24, Snx25, Snx27, Snx29, Snx3, Snx30, Snx31, Snx32, Snx4, Snx5, Snx6, Snx7,
Snx8, Snx9, Soat1, Soat2, Sobp, Socs1, Socs2, Socs3, Socs4, Socs5, Socs6, Socs7, Sod1, Sod2, Sofu1, Son, Sorbs1, Sorbs2, Sorbs3, Sorcs1, Sorcs2, Sord, Sorl1, Sort1, Sos1,
Sos2, Sowahc, Sox12, Sox13, Sox14, Sox17, Sox21, Sox30, Sox4, Sox5, Sox6, Sox8, Sp1, Sp100, Sp110, Sp140l2, Sp2, Sp3, Sp4, Sp5, Sp6, Sp7, Sp9, Spa17, Spaca1,
Spaca3, Spaca6, Spaca7, Spaca7b, Spaca9, Spag1, Spag16, Spag17, Spag4, Spag5, Spag6, Spag7, Spag8, Spag9, Sparc, Spart, Spast, Spata1, Spata13, Spata17, Spata18, Spata2, Spata20, Spata24, Spata2l,
Spata3, Spata31d1e, Spata31e2, Spata31e5, Spata32, Spata33, Spata6, Spata6l, Spata7, Spatc1, Spats1, Spats2, Spats2l, Spc24, Spc25, Spcs1, Spcs2, Spcs3, Spdl1, Spdya, Spdye4b, Spdye4c, Specc1, Specc1l, Speer2,
Spef1, Spef1l, Spef2, Speg, Spg11, Spg21, Spg7, Sphk1, Sphk2, Sphkap, Spi1, Spice1, Spin1, Spin2c, Spin4, Spindoc, Spink10, Spink2, Spint1, Spint2, Spire2, Spmap2, Spmap2l, Spmip11, Spmip2,
Spmip7, Spmip8, Spn, Spns1, Spns2, Spns3, Spo11, Spocd1, Spock3, Spon1, Spon2, Spop, Spopl, Spout1, Spp1, Spp2, Sppl2a, Sppl2b, Sppl3, Spr, Spred1, Spred2, Spred3, Spring1, Sprr2k,
Sprtn, Spry1, Spry2, Spry4, Spryd3, Spryd4, Spryd7, Spsb1, Spsb2, Spsb3, Spsb4, Sptan1, Sptb, Sptbn1, Sptbn4, Sptlc1, Sptlc2, Sptssa, Sptssb, Spty2d1, Spx, Sqle, Sqor, Sqstm1, Sra1,
Srbd1, Srcap, Srcin1, Srd5a1, Srd5a3, Srebf1, Srebf2, Srek1ip1, Srf, Srfbp1, Srgap1, Srgap2, Srgap3, Srgn, Sri, Srl, Srm, Srms, Srp14, Srp19, Srp68, Srp72, Srp9, Srpk1, Srpk2,
Srpk3, Srpra, Srprb, Srpx, Srr, Srrd, Srrm1, Srrm2, Srrm3, Srrm4, Srrt, Srsf1, Srsf10, Srsf11, Srsf12, Srsf2, Srsf3, Srsf4, Srsf5, Srsf6, Srsf7, Srsf9, Srxn1, Ss18, Ss18l1,
Ss18l2, Ssb, Ssbp1, Ssbp2, Ssbp3, Ssbp4, Ssc4d, Ssh1, Ssh2, Ssh3, Ssmem1, Ssna1, Sspo, Ssr1, Ssr2, Ssr3, Ssr4, Ssrp1, Sstr2, Ssu72, Ssx2ip, St13, St14, St18, St3gal2,
St3gal3, St3gal4, St3gal5, St3gal6, St6gal1, St6galnac2, St6galnac3, St6galnac4, St6galnac5, St6galnac6, St7, St7l, St8sia1, St8sia4, St8sia6, Stab1, Stab2, Stac2, Stag1, Stag2, Stag3, Stam, Stam2, Stambp, Stambpl1,
Stap1, Stap2, Stard10, Stard13, Stard3, Stard3nl, Stard4, Stard5, Stard6, Stard7, Stard8, Stard9, Stat3, Stat5a, Stat5b, Stat6, Stau1, Stau2, Stbd1, Stc1, Stc2, Steap2, Steap3, Stil, Stim1,
Stim2, Stimate, Sting1, Stip1, Stk10, Stk11, Stk11ip, Stk16, Stk17b, Stk24, Stk25, Stk26, Stk3, Stk31, Stk32a, Stk32c, Stk33, Stk35, Stk36, Stk38, Stk38l, Stk39, Stk4, Stk40, Stkld1,
Stmn1, Stmnd1, Stn1, Stom, Stoml1, Stoml2, Stoml3, Ston1, Ston2, Stox1, Stox2, Stpg1, Stpg2, Stpg4, Stra6, Strada, Stradb, Strap, Strbp, Strip1, Strip2, Strn3, Strn4, Stt3a, Stt3b,
Stub1, Stum, Stx11, Stx12, Stx16, Stx17, Stx18, Stx1a, Stx1b, Stx2, Stx3, Stx4a, Stx5a, Stx6, Stx7, Stx8, Stxbp1, Stxbp2, Stxbp3, Stxbp4, Stxbp5, Stxbp5l, Styk1, Styx, Styxl1,
Sub1, Sucla2, Suclg1, Suclg2, Suco, Suds3, Sufu, Sugct, Sugp1, Sugp2, Sugt1, Sulf1, Sult1a1, Sult2a7, Sult2b1, Sult6b1, Sumf1, Sumf2, Sumo1, Sumo2, Sumo3, Sun1, Sun2, Sun3, Suox,
Supt16, Supt20, Supt3, Supt4a, Supt5, Supt6, Supt7l, Supv3l1, Surf1, Surf2, Surf4, Surf6, Susd1, Susd3, Susd4, Susd5, Susd6, Suv39h1, Suv39h2, Suz12, Sv2a, Sv2b, Sv2c, Sval1, Svbp,
Svil, Svip, Svop, Svopl, Swap70, Swi5, Swsap1, Swt1, Syap1, Syce1, Syce1l, Syce2, Sycp2, Sycp2l, Syde1, Syde2, Syf2, Syk, Sympk, Syn1, Syn2, Syn3, Syna, Syncrip, Syndig1l,
Syne1, Syne2, Syne3, Syngap1, Syngr1, Syngr2, Syngr4, Synj1, Synj2, Synj2bp, Synm, Synpo, Synpo2, Synpr, Synrg, Syp, Sypl1, Sypl2, Sys1, Syt1, Syt11, Syt12, Syt13, Syt14, Syt15,
Syt2, Syt3, Syt7, Syt8, Syt9, Sytl1, Sytl3, Sytl4, Syvn1, Szrd1, Szt2, Taar6, Tab1, Tab2, Tab3, Tac1, Tac4, Tacc1, Tacc2, Tacc3, Taco1, Tacr3, Tada1, Tada2a, Tada2b,
Tada3, Taf1, Taf10, Taf11, Taf12, Taf13, Taf15, Taf1a, Taf1b, Taf1c, Taf1d, Taf3, Taf4, Taf4b, Taf5, Taf5l, Taf6, Taf6l, Taf7, Taf8, Taf9, Tafa2, Tafa3, Tagap, Tagap1,
Tagln2, Tagln3, Tal1, Tal2, Taldo1, Tamalin, Tamm41, Tanc1, Tanc2, Tango2, Tango6, Tank, Taok1, Taok2, Taok3, Tap1, Tap2, Tapbp, Tapbpl, Tapt1, Tarbp1, Tarbp2, Tardbp, Tarm1, Tars1,
Tars2, Tars3, Tas1r1, Tas2r113, Tas2r138, Tasor, Tasor2, Tasp1, Tat, Tatdn1, Tatdn2, Tatdn3, Tax1bp1, Tax1bp3, Taz, Tbata, Tbc1d1, Tbc1d10a, Tbc1d10b, Tbc1d10c, Tbc1d12, Tbc1d13, Tbc1d14, Tbc1d15, Tbc1d16,
Tbc1d17, Tbc1d19, Tbc1d2, Tbc1d20, Tbc1d22a, Tbc1d22b, Tbc1d23, Tbc1d24, Tbc1d25, Tbc1d2b, Tbc1d30, Tbc1d31, Tbc1d32, Tbc1d4, Tbc1d5, Tbc1d7, Tbc1d8, Tbc1d8b, Tbc1d9, Tbc1d9b, Tbca, Tbcb, Tbcc, Tbccd1, Tbcd,
Tbce, Tbcel, Tbck, Tbk1, Tbkbp1, Tbl1x, Tbl1xr1, Tbl2, Tbl3, Tbp, Tbpl1, Tbpl2, Tbr1, Tbrg1, Tbrg4, Tbx15, Tbx19, Tbx20, Tbx21, Tbx3, Tbx6, Tbxa2r, Tbxas1, Tc2n, Tcaf1,
Tcaf2, Tcaim, Tcam1, Tcea1, Tcea2, Tcea3, Tceal1, Tceal9, Tceanc, Tceanc2, Tcerg1, Tcf12, Tcf19, Tcf20, Tcf24, Tcf25, Tcf3, Tcf4, Tcf7, Tcf7l2, Tchhl1, Tchp, Tcim, Tcirg1, Tcl1b1,
Tcn2, Tcof1, Tcp1, Tcp11, Tcp11l1, Tcp11l2, Tcstv6a, Tcta, Tcte2, Tctn1, Tctn3, Tdg, Tdp1, Tdp2, Tdrd1, Tdrd3, Tdrd5, Tdrd7, Tdrd9, Tdrkh, Tdrp, Tead2, Tead3, Tec, Tecpr1,
Tecpr2, Tecr, Tecta, Tedc1, Tedc2, Teddm2, Tef, Tefm, Tekt1, Telo2, Ten1, Tenm2, Tenm3, Tenm4, Tent2, Tent4a, Tent4b, Tent5a, Tent5b, Tent5c, Tent5d, Tep1, Tepsin, Terb1, Terf1,
Terf2, Terf2ip, Tert, Tes, Tesc, Tesk1, Tesk2, Tesmin, Tespa1, Tet1, Tet2, Tet3, Tex10, Tex101, Tex11, Tex14, Tex15, Tex2, Tex22, Tex26, Tex261, Tex264, Tex30, Tex48, Tex50,
Tex9, Tfam, Tfap4, Tfb1m, Tfb2m, Tfcp2, Tfcp2l1, Tfdp1, Tfdp2, Tfe3, Tfeb, Tfg, Tfip11, Tfpi, Tfpt, Tfrc, Tg, Tgds, Tgfa, Tgfb1, Tgfb1i1, Tgfb3, Tgfbr1, Tgfbr2, Tgfbr3,
Tgfbrap1, Tgif1, Tgif2, Tgm1, Tgm2, Tgm5, Tgm6, Tgs1, Tgtp1, Tgtp2, Th, Tha1, Thada, Thap1, Thap11, Thap12, Thap2, Thap3, Thap4, Thap7, Thbs1, Thbs3, Thbs4, Them4, Them5,
Them6, Themis, Themis2, Thg1l, Thnsl1, Thnsl2, Thoc1, Thoc2, Thoc2l, Thoc3, Thoc6, Thoc7, Thop1, Thra, Thrap3, Thrb, Thsd1, Thtpa, Thumpd1, Thumpd2, Thumpd3, Thy1, Thyn1, Tia1, Tial1,
Tiam1, Tiam2, Ticam1, Ticam2, Ticrr, Tie1, Tifa, Tigar, Tigd2, Tigd3, Tigd5, Tigit, Timcc, Timeless, Timm10, Timm10b, Timm13, Timm17a, Timm17b, Timm21, Timm22, Timm23, Timm29, Timm44, Timm50,
Timm8a1, Timm8b, Timm9, Timmdc1, Timp1, Timp2, Timp3, Timp4, Tinag, Tinf2, Tiparp, Tipin, Tiprl, Tirap, Tjap1, Tjp1, Tjp2, Tjp3, Tk1, Tk2, Tkt, Tlcd1, Tlcd2, Tlcd3a, Tlcd4,
Tlcd5, Tldc2, Tle1, Tle2, Tle3, Tle4, Tle5, Tle6, Tlk1, Tlk2, Tll2, Tln1, Tln2, Tlnrd1, Tlr1, Tlr12, Tlr2, Tlr5, Tlr6, Tlr7, Tlx2, Tm2d1, Tm2d2, Tm2d3, Tm4sf1,
Tm4sf19, Tm4sf5, Tm6sf1, Tm7sf2, Tm7sf3, Tm9sf1, Tm9sf2, Tm9sf3, Tm9sf4, Tma16, Tma7, Tmbim1, Tmbim4, Tmbim6, Tmc4, Tmc5, Tmc6, Tmc7, Tmc8, Tmcc1, Tmcc2, Tmcc3, Tmco1, Tmco4, Tmco6,
Tmed1, Tmed10, Tmed2, Tmed3, Tmed4, Tmed5, Tmed6, Tmed7, Tmed8, Tmed9, Tmeff1, Tmeff2, Tmem100, Tmem101, Tmem106a, Tmem106b, Tmem106c, Tmem107, Tmem108, Tmem109, Tmem11, Tmem115, Tmem116, Tmem120a, Tmem120b,
Tmem121, Tmem121b, Tmem123, Tmem125, Tmem126a, Tmem126b, Tmem127, Tmem128, Tmem129, Tmem131, Tmem131l, Tmem132a, Tmem132d, Tmem135, Tmem138, Tmem140, Tmem143, Tmem144, Tmem147, Tmem14a, Tmem14c, Tmem150a, Tmem150b, Tmem150c, Tmem151a,
Tmem151b, Tmem154, Tmem156, Tmem158, Tmem160, Tmem161a, Tmem161b, Tmem163, Tmem164, Tmem165, Tmem167, Tmem167b, Tmem168, Tmem169, Tmem170, Tmem170b, Tmem175, Tmem176a, Tmem176b, Tmem177, Tmem179, Tmem179b, Tmem18, Tmem181a, Tmem183a,
Tmem184a, Tmem184b, Tmem184c, Tmem185a, Tmem185b, Tmem186, Tmem19, Tmem190, Tmem191, Tmem192, Tmem198, Tmem198b, Tmem200b, Tmem201, Tmem203, Tmem204, Tmem205, Tmem208, Tmem209, Tmem214, Tmem216, Tmem217, Tmem218, Tmem219, Tmem220,
Tmem221, Tmem222, Tmem223, Tmem229b, Tmem230, Tmem231, Tmem232, Tmem234, Tmem237, Tmem240, Tmem242, Tmem243, Tmem245, Tmem247, Tmem248, Tmem25, Tmem253, Tmem256, Tmem258, Tmem259, Tmem260, Tmem263, Tmem265, Tmem266, Tmem267,
Tmem268, Tmem270, Tmem273, Tmem33, Tmem35b, Tmem38a, Tmem38b, Tmem39a, Tmem39b, Tmem40, Tmem41a, Tmem41b, Tmem42, Tmem43, Tmem44, Tmem45a, Tmem47, Tmem50a, Tmem50b, Tmem51, Tmem53, Tmem59, Tmem59l, Tmem60, Tmem62,
Tmem63a, Tmem63b, Tmem63c, Tmem64, Tmem65, Tmem67, Tmem68, Tmem69, Tmem70, Tmem71, Tmem74, Tmem74b, Tmem79, Tmem80, Tmem81, Tmem82, Tmem86a, Tmem86b, Tmem87a, Tmem87b, Tmem89, Tmem8b, Tmem9, Tmem91, Tmem94,
Tmem97, Tmem9b, Tmf1, Tmie, Tmigd3, Tmod1, Tmod3, Tmod4, Tmpo, Tmppe, Tmprss11c, Tmprss11f, Tmprss11g, Tmprss12, Tmprss13, Tmprss4, Tmsb10, Tmsb15b1, Tmsb15l, Tmsb4x, Tmt1a, Tmt1b, Tmtc2, Tmtc3, Tmtc4,
Tmub1, Tmub2, Tmx1, Tmx2, Tmx3, Tmx4, Tnc, Tnf, Tnfaip1, Tnfaip2, Tnfaip3, Tnfaip8, Tnfaip8l1, Tnfaip8l2, Tnfrsf11a, Tnfrsf11b, Tnfrsf12a, Tnfrsf13b, Tnfrsf13c, Tnfrsf14, Tnfrsf18, Tnfrsf19, Tnfrsf1a, Tnfrsf1b, Tnfrsf21,
Tnfrsf22, Tnfrsf25, Tnfrsf26, Tnfrsf8, Tnfrsf9, Tnfsf10, Tnfsf11, Tnfsf12, Tnfsf13b, Tnfsf14, Tnfsf4, Tnfsf8, Tnfsf9, Tnfsfm13, Tnik, Tnip1, Tnip2, Tnip3, Tnk1, Tnk2, Tnks, Tnks2, Tnnc2, Tnni1, Tnni2,
Tnni3, Tnnt1, Tnnt3, Tnp2, Tnpo1, Tnpo2, Tnpo3, Tnr, Tnrc18, Tnrc6a, Tnrc6b, Tnrc6c, Tns1, Tns3, Tob1, Tob2, Toe1, Togaram1, Togaram2, Tollip, Tom1, Tom1l1, Tom1l2, Tomm20, Tomm20l,
Tomm22, Tomm34, Tomm40, Tomm40l, Tomm5, Tomm6, Tomm7, Tomm70a, Tomt, Top1, Top1mt, Top2a, Top2b, Top3a, Top3b, Top6bl, Topbp1, Topors, Tor1a, Tor1aip1, Tor1aip2, Tor1b, Tor2a, Tor3a, Tor4a,
Tox, Tox2, Tox3, Tox4, Tpbg, Tpbgl, Tpcn1, Tpcn2, Tpd52, Tpd52l1, Tpd52l2, Tpgs1, Tpgs2, Tph2, Tpi1, Tpk1, Tpm1, Tpm2, Tpm3, Tpm4, Tpmt, Tpp1, Tpp2, Tppp, Tpr,
Tpra1, Tprg1l, Tprkb, Tprn, Tpsb2, Tpsg1, Tpst1, Tpst2, Tpt1, Tpx2, Tra2a, Tra2b, Trabd, Trabd2b, Trac, Tradd, Traf1, Traf2, Traf3, Traf3ip2, Traf3ip3, Traf4, Traf5, Traf6, Traf7,
Trafd1, Traip, Traj11, Traj12, Traj15, Traj18, Traj19, Traj2, Traj22, Traj27, Traj28, Traj30, Traj33, Traj34, Traj35, Traj37, Traj38, Traj39, Traj41, Traj42, Traj44, Traj45, Traj46, Traj47, Traj48,
Traj49, Traj5, Traj50, Traj53, Traj56, Traj57, Traj58, Traj59, Traj6, Trak2, Tram1, Tram2, Trap1, Trappc1, Trappc10, Trappc11, Trappc12, Trappc13, Trappc14, Trappc2, Trappc2b, Trappc2l, Trappc3, Trappc3l, Trappc4,
Trappc6a, Trappc6b, Trappc8, Trappc9, Trat1, Trav1, Trav10d, Trav10n, Trav12-1, Trav12-2, Trav12-3, Trav13-1, Trav13-2, Trav13-5, Trav13d-4, Trav13n-3, Trav13n-4, Trav14-1, Trav14-2, Trav14-3, Trav14d-3-dv8, Trav14n-3, Trav15-1-dv6-1, Trav15-2-dv6-2, Trav15d-2-dv6d-2,
Trav16, Trav16d-dv11, Trav16n, Trav17, Trav18, Trav19, Trav2, Trav21-dv12, Trav3-1, Trav3-3, Trav3-4, Trav4-3, Trav4-4-dv10, Trav5-1, Trav5-4, Trav6-1, Trav6-3, Trav6-4, Trav6-7-dv9, Trav6d-4, Trav6d-5, Trav6n-6, Trav7-6, Trav7d-4, Trav7n-4,
Trav7n-6, Trav8-1, Trav8d-2, Trav8n-2, Trav9-2, Trbc1, Trbj1-1, Trbj1-4, Trbj1-5, Trbj1-6, Trbj1-7, Trbj2-1, Trbj2-2, Trbj2-3, Trbj2-4, Trbj2-5, Trbj2-7, Trbv1, Trbv12-1, Trbv12-2, Trbv13-2, Trbv14, Trbv15, Trbv16, Trbv19,
Trbv2, Trbv21, Trbv23, Trbv3, Trbv31, Trbv5, Trdmt1, Trdv1, Trdv2-1, Trdv2-2, Trdv4, Treh, Trem1, Treml2, Treml4, Treml6, Trex1, Trf, Trgc1, Trgc2, Trgc4, Trgj2, Trgj3, Trgv1, Trgv2,
Trgv3, Trgv4, Trgv6, Trgv7, Triap1, Trib1, Trib2, Trib3, Tril, Trim11, Trim12a, Trim12c, Trim13, Trim14, Trim16, Trim17, Trim2, Trim21, Trim23, Trim24, Trim25, Trim26, Trim27, Trim28, Trim3,
Trim30a, Trim30b, Trim30d, Trim32, Trim34a, Trim34b, Trim35, Trim36, Trim37, Trim39, Trim41, Trim44, Trim45, Trim46, Trim47, Trim5, Trim56, Trim58, Trim59, Trim6, Trim60, Trim62, Trim63, Trim65, Trim66,
Trim67, Trim68, Trim69, Trim7, Trim71, Trim8, Trim80, Trim9, Trio, Triobp, Trip10, Trip11, Trip12, Trip13, Trip4, Triqk, Trir, Trit1, Trmo, Trmt1, Trmt10a, Trmt10b, Trmt10c, Trmt11, Trmt112,
Trmt13, Trmt1l, Trmt2a, Trmt2b, Trmt44, Trmt5, Trmt6, Trmt61a, Trmt9b, Trmu, Trnau1ap, Trnp1, Trnt1, Tro, Troap, Trp53, Trp53bp1, Trp53bp2, Trp53i11, Trp53i13, Trp53inp1, Trp53inp2, Trp53rka, Trp53rkb, Trp73,
Trpa1, Trpc3, Trpc4, Trpc4ap, Trpc5, Trpc7, Trpd52l3, Trpm1, Trpm2, Trpm4, Trpm5, Trpm6, Trpm7, Trpm8, Trps1, Trpt1, Trpv2, Trpv3, Trpv4, Trrap, Trub1, Trub2, Tsacc, Tsc1, Tsc2,
Tsc22d1, Tsc22d2, Tsc22d3, Tsc22d4, Tsen15, Tsen2, Tsen34, Tsen54, Tsfm, Tsg101, Tsga10, Tshb, Tshr, Tshz1, Tshz2, Tshz3, Tsku, Tslp, Tsn, Tsnax, Tsnaxip1, Tspan11, Tspan12, Tspan13, Tspan14,
Tspan15, Tspan17, Tspan18, Tspan2, Tspan3, Tspan32, Tspan33, Tspan4, Tspan5, Tspan6, Tspan7, Tspan8, Tspan9, Tspear, Tspo, Tspo2, Tspoap1, Tspyl1, Tspyl2, Tspyl3, Tsr1, Tsr2, Tsr3, Tssc4, Tssk2,
Tssk3, Tssk6, Tst, Tstd2, Tstd3, Ttbk2, Ttc1, Ttc12, Ttc13, Ttc14, Ttc16, Ttc17, Ttc19, Ttc21a, Ttc21b, Ttc23l, Ttc24, Ttc27, Ttc28, Ttc3, Ttc32, Ttc33, Ttc34, Ttc38, Ttc39b,
Ttc39c, Ttc39d, Ttc4, Ttc41, Ttc5, Ttc6, Ttc7, Ttc7b, Ttc8, Ttc9b, Ttc9c, Ttf1, Ttf2, Tti1, Tti2, Ttk, Ttl, Ttll1, Ttll10, Ttll11, Ttll12, Ttll13, Ttll4, Ttll5, Ttll7,
Ttll9, Ttn, Ttpa, Ttpal, Ttyh1, Ttyh2, Ttyh3, Tuba1a, Tuba1b, Tuba1c, Tuba3a, Tuba4a, Tuba8, Tubb2a, Tubb2b, Tubb3, Tubb4b, Tubb5, Tubd1, Tube1, Tubg1, Tubg2, Tubgcp2, Tubgcp3, Tubgcp4,
Tubgcp5, Tubgcp6, Tufm, Tuft1, Tulp1, Tulp3, Tulp4, Tusc1, Tusc2, Tusc3, Tut1, Tut4, Tut7, Tvp23a, Tvp23b, Twf1, Twf2, Twnk, Twsg1, Txk, Txlna, Txlnb, Txlng, Txn1, Txn2,
Txndc11, Txndc12, Txndc15, Txndc16, Txndc17, Txndc5, Txndc9, Txnip, Txnl1, Txnl4a, Txnl4b, Txnrd1, Txnrd2, Txnrd3, Tymp, Tyms, Tyro3, Tyrobp, Tysnd1, Tyw1, Tyw2, Tyw3, Tyw5, Tzmp1, U2af1,
U2af1l4, U2af2, U2surp, Uaca, Uap1, Uap1l1, Uba1, Uba2, Uba3, Uba5, Uba52, Uba6, Uba7, Ubac1, Ubac2, Ubald1, Ubald2, Ubap1, Ubap2, Ubap2l, Ubash3a, Ubash3b, Ubb, Ubc, Ube2a,
Ube2b, Ube2c, Ube2d1, Ube2d2a, Ube2d3, Ube2e1, Ube2e2, Ube2e3, Ube2f, Ube2fb, Ube2g1, Ube2g2, Ube2h, Ube2i, Ube2j1, Ube2j2, Ube2k, Ube2l3, Ube2l6, Ube2m, Ube2n, Ube2o, Ube2q1, Ube2q2, Ube2ql1,
Ube2r2, Ube2s, Ube2t, Ube2u, Ube2v1, Ube2v2, Ube2w, Ube2z, Ube3a, Ube3b, Ube3c, Ube3d, Ube4a, Ube4b, Ubfd1, Ubiad1, Ubl3, Ubl4a, Ubl5, Ubl7, Ublcp1, Ubn1, Ubn2, Ubox5, Ubp1,
Ubqln1, Ubqln2, Ubqln4, Ubr1, Ubr2, Ubr3, Ubr4, Ubr5, Ubr7, Ubtd1, Ubtd2, Ubxn1, Ubxn10, Ubxn11, Ubxn2a, Ubxn2b, Ubxn4, Ubxn6, Ubxn7, Ubxn8, Uchl1, Uchl3, Uchl5, Uck1, Uck2,
Uckl1, Ucn3, Ucp1, Ucp2, Uevld, Ufc1, Ufd1, Ufl1, Ufm1, Ufsp1, Ufsp2, Ugcg, Ugdh, Uggt1, Uggt2, Ugp2, Ugt1a1, Ugt1a10, Ugt1a2, Ugt1a6a, Ugt1a9, Ugt2b34, Uhmk1, Uhrf1, Uhrf2,
Uimc1, Ulbp1, Ulk1, Ulk2, Ulk3, Ulk4, Umad1, Umps, Unc119, Unc119b, Unc13a, Unc13b, Unc13c, Unc13d, Unc45a, Unc45b, Unc50, Unc5a, Unc5b, Unc5cl, Unc93b1, Ung, Unk, Unkl, Uox,
Upf1, Upf2, Upf3a, Upf3b, Upk1a, Upk1b, Upk3bl, Upp1, Upp2, Uprt, Uqcc1, Uqcc2, Uqcc3, Uqcc4, Uqcc5, Uqcc6, Uqcr10, Uqcr11, Uqcrb, Uqcrc1, Uqcrc2, Uqcrfs1, Uqcrh, Uqcrq, Urad,
Urb1, Urb2, Urgcp, Uri1, Urm1, Urod, Uros, Usb1, Use1, Usf1, Usf2, Usf3, Ush1c, Ush1g, Ush2a, Ushbp1, Uso1, Usp1, Usp10, Usp11, Usp12, Usp13, Usp14, Usp15, Usp16,
Usp18, Usp19, Usp2, Usp20, Usp21, Usp22, Usp24, Usp25, Usp27x, Usp28, Usp3, Usp30, Usp31, Usp32, Usp33, Usp34, Usp35, Usp36, Usp37, Usp38, Usp39, Usp4, Usp40, Usp42, Usp43,
Usp45, Usp46, Usp47, Usp48, Usp49, Usp5, Usp53, Usp54, Usp6nl, Usp8, Usp9x, Uspl1, Ust, Utp11, Utp14a, Utp14b, Utp15, Utp18, Utp20, Utp23, Utp25, Utp3, Utp4, Utp6, Utrn,
Uts2r, Uvrag, Uvssa, Uxs1, Uxt, Vac14, Vamp1, Vamp2, Vamp3, Vamp4, Vamp5, Vamp8, Vangl1, Vangl2, Vapa, Vapb, Vars1, Vars2, Vash1, Vash2, Vasp, Vat1, Vav1, Vav2, Vav3,
Vax2, Vbp1, Vcan, Vcf1, Vcf2, Vcl, Vcp, Vcpip1, Vcpkmt, Vdac1, Vdac2, Vdac3, Vdr, Vegfa, Vegfb, Vegfc, Veph1, Vezf1, Vezt, Vgf, Vgll3, Vgll4, Vhl, Vil1, Vill,
Vim, Vip, Vipas39, Vipr1, Vipr2, Virma, Vkorc1, Vkorc1l1, Vldlr, Vma12, Vma21, Vma22, Vmac, Vmn1r4, Vmn2r69, Vmp1, Vopp1, Vpreb1a, Vps11, Vps13a, Vps13b, Vps13c, Vps13d, Vps16, Vps18,
Vps25, Vps26a, Vps26b, Vps26c, Vps28, Vps29, Vps33a, Vps33b, Vps35, Vps35l, Vps36, Vps37a, Vps37b, Vps37c, Vps37d, Vps39, Vps41, Vps45, Vps4a, Vps4b, Vps50, Vps51, Vps52, Vps53, Vps54,
Vps72, Vps8, Vps9d1, Vrk1, Vrk2, Vrk3, Vrtn, Vsig10, Vsir, Vsnl1, Vstm2a, Vstm4, Vsx1, Vta1, Vti1a, Vti1b, Vwa2, Vwa3a, Vwa3b, Vwa5a, Vwa5b1, Vwa5b2, Vwa8, Vwc2l, Vwce,
Vwde, Vwf, Wac, Wap, Wapl, Wars1, Wars2, Was, Wasf1, Wasf2, Washc1, Washc2, Washc3, Washc4, Washc5, Wasl, Wbp1, Wbp11, Wbp1l, Wbp2, Wbp4, Wdcp, Wdfy1, Wdfy2, Wdfy3,
Wdfy4, Wdhd1, Wdpcp, Wdr1, Wdr11, Wdr12, Wdr13, Wdr18, Wdr19, Wdr24, Wdr25, Wdr26, Wdr27, Wdr3, Wdr31, Wdr33, Wdr35, Wdr36, Wdr37, Wdr38, Wdr4, Wdr41, Wdr43, Wdr44, Wdr45,
Wdr45b, Wdr46, Wdr47, Wdr48, Wdr5, Wdr53, Wdr54, Wdr55, Wdr59, Wdr5b, Wdr6, Wdr62, Wdr7, Wdr70, Wdr72, Wdr73, Wdr74, Wdr75, Wdr76, Wdr77, Wdr81, Wdr82, Wdr83, Wdr83os, Wdr86,
Wdr89, Wdr90, Wdr91, Wdr93, Wdsub1, Wdtc1, Wee1, Wfdc10, Wfdc15a, Wfdc21, Wfdc3, Wfikkn2, Wfs1, Whamm, Whr1, Whrn, Wif1, Wipf1, Wipf2, Wipi1, Wipi2, Wiz, Wls, Wnk1, Wnk2,
Wnt1, Wnt10a, Wnt10b, Wnt11, Wnt2b, Wnt3, Wnt5b, Wnt6, Wnt7a, Wrap53, Wrap73, Wrn, Wrnip1, Wsb1, Wsb2, Wscd1, Wscd2, Wtap, Wwc1, Wwc2, Wwox, Wwp1, Wwp2, Xab2, Xaf1,
Xbp1, Xcl1, Xdh, Xiap, Xirp1, Xk, Xkr4, Xkr5, Xkr6, Xkr8, Xkrx, Xlr, Xlr3a, Xlr4a, Xlr4b, Xndc1, Xntrpc, Xpa, Xpc, Xpnpep1, Xpnpep2, Xpnpep3, Xpo1, Xpo4, Xpo5,
Xpo6, Xpo7, Xpot, Xpr1, Xrcc1, Xrcc2, Xrcc3, Xrcc4, Xrcc5, Xrcc6, Xrn1, Xrn2, Xrra1, Xtbd1, Xxylt1, Xylb, Xylt1, Xylt2, Yae1d1, Yaf2, Yap1, Yars1, Yars2, Ybx1, Ybx2,
Ybx3, Ydjc, Yeats2, Yeats4, Yes1, Yif1a, Yif1b, Yipf1, Yipf2, Yipf3, Yipf4, Yipf5, Yipf6, Yjefn3, Yju2, Yju2b, Ykt6, Ylpm1, Yme1l1, Yod1, Ypel1, Ypel2, Ypel3, Ypel5, Yrdc,
Ythdc1, Ythdf1, Ythdf2, Ythdf3, Ywhab, Ywhae, Ywhag, Ywhah, Ywhaq, Ywhaz, Yy1, Yy2, Zan, Zap70, Zar1, Zbbx, Zbed3, Zbed4, Zbed6, Zbp1, Zbtb1, Zbtb10, Zbtb11, Zbtb12, Zbtb14,
Zbtb17, Zbtb18, Zbtb2, Zbtb20, Zbtb21, Zbtb22, Zbtb24, Zbtb25, Zbtb26, Zbtb3, Zbtb32, Zbtb33, Zbtb34, Zbtb35, Zbtb37, Zbtb38, Zbtb39, Zbtb4, Zbtb40, Zbtb41, Zbtb42, Zbtb43, Zbtb44, Zbtb45, Zbtb46,
Zbtb47, Zbtb48, Zbtb49, Zbtb5, Zbtb6, Zbtb7a, Zbtb7b, Zbtb8b, Zbtb8os, Zbtb9, Zc2hc1a, Zc2hc1c, Zc3h10, Zc3h11a, Zc3h12a, Zc3h12b, Zc3h12c, Zc3h12d, Zc3h13, Zc3h14, Zc3h15, Zc3h18, Zc3h3, Zc3h4, Zc3h6,
Zc3h7a, Zc3h8, Zc3hav1, Zc3hav1l, Zc3hc1, Zc4h2, Zcchc10, Zcchc12, Zcchc17, Zcchc18, Zcchc2, Zcchc24, Zcchc3, Zcchc4, Zcchc7, Zcchc8, Zcchc9, Zcrb1, Zcwpw1, Zdhhc1, Zdhhc12, Zdhhc13, Zdhhc14, Zdhhc15, Zdhhc16,
Zdhhc17, Zdhhc18, Zdhhc2, Zdhhc20, Zdhhc21, Zdhhc22, Zdhhc23, Zdhhc24, Zdhhc3, Zdhhc4, Zdhhc5, Zdhhc6, Zdhhc7, Zdhhc8, Zdhhc9, Zeb1, Zeb2, Zer1, Zfand1, Zfand2a, Zfand2b, Zfand3, Zfand4, Zfand5, Zfand6,
Zfas1, Zfat, Zfc3h1, Zfhx2, Zfhx3, Zfhx4, Zfp1003, Zfp1006, Zfp1007, Zfp1008, Zfp101, Zfp105, Zfp106, Zfp109, Zfp11, Zfp110, Zfp111, Zfp113, Zfp114, Zfp119a, Zfp119b, Zfp12, Zfp120, Zfp128, Zfp14,
Zfp142, Zfp143, Zfp146, Zfp148, Zfp157, Zfp160, Zfp169, Zfp174, Zfp180, Zfp182, Zfp184, Zfp185, Zfp189, Zfp2, Zfp202, Zfp207, Zfp212, Zfp213, Zfp217, Zfp219, Zfp229, Zfp235, Zfp236, Zfp239, Zfp24,
Zfp248, Zfp251, Zfp26, Zfp260, Zfp263, Zfp266, Zfp267, Zfp268, Zfp27, Zfp273, Zfp275, Zfp276, Zfp277, Zfp28, Zfp280b, Zfp280c, Zfp280d, Zfp281, Zfp282, Zfp286, Zfp287, Zfp292, Zfp3, Zfp30, Zfp300,
Zfp316, Zfp318, Zfp319, Zfp322a, Zfp324, Zfp326, Zfp329, Zfp335, Zfp341, Zfp346, Zfp35, Zfp354a, Zfp354b, Zfp354c, Zfp358, Zfp36, Zfp362, Zfp365, Zfp367, Zfp369, Zfp36l1, Zfp36l2, Zfp37, Zfp382, Zfp383,
Zfp384, Zfp385a, Zfp385b, Zfp385c, Zfp386, Zfp39, Zfp395, Zfp397, Zfp398, Zfp40, Zfp407, Zfp408, Zfp41, Zfp410, Zfp414, Zfp418, Zfp420, Zfp422, Zfp423, Zfp426, Zfp428, Zfp429, Zfp438, Zfp442, Zfp444,
Zfp446, Zfp449, Zfp451, Zfp455, Zfp456, Zfp457, Zfp458, Zfp459, Zfp46, Zfp467, Zfp472, Zfp473, Zfp488, Zfp493, Zfp507, Zfp51, Zfp511, Zfp512, Zfp512b, Zfp513, Zfp516, Zfp518a, Zfp518b, Zfp521, Zfp523,
Zfp524, Zfp526, Zfp532, Zfp54, Zfp551, Zfp553, Zfp558, Zfp560, Zfp563, Zfp566, Zfp568, Zfp574, Zfp575, Zfp579, Zfp58, Zfp580, Zfp583, Zfp592, Zfp593, Zfp595, Zfp597, Zfp598, Zfp599, Zfp60, Zfp605,
Zfp606, Zfp607b, Zfp608, Zfp609, Zfp61, Zfp612, Zfp617, Zfp618, Zfp619, Zfp62, Zfp622, Zfp623, Zfp628, Zfp629, Zfp637, Zfp638, Zfp639, Zfp64, Zfp641, Zfp644, Zfp646, Zfp65, Zfp652, Zfp653, Zfp655,
Zfp658, Zfp661, Zfp663, Zfp664, Zfp667, Zfp668, Zfp672, Zfp677, Zfp68, Zfp687, Zfp688, Zfp689, Zfp69, Zfp691, Zfp692, Zfp696, Zfp697, Zfp7, Zfp703, Zfp704, Zfp706, Zfp707, Zfp708, Zfp709, Zfp710,
Zfp711, Zfp712, Zfp715, Zfp719, Zfp729a, Zfp729b, Zfp735, Zfp738, Zfp74, Zfp740, Zfp746, Zfp747, Zfp747l1, Zfp748, Zfp758, Zfp759, Zfp760, Zfp763, Zfp764, Zfp764l1, Zfp768, Zfp770, Zfp771, Zfp772, Zfp773,
Zfp777, Zfp784, Zfp786, Zfp787, Zfp788, Zfp790, Zfp799, Zfp800, Zfp808, Zfp809, Zfp81, Zfp810, Zfp819, Zfp82, Zfp820, Zfp821, Zfp825, Zfp827, Zfp830, Zfp839, Zfp84, Zfp846, Zfp85, Zfp850, Zfp853,
Zfp865, Zfp866, Zfp867, Zfp868, Zfp87, Zfp871, Zfp872, Zfp874a, Zfp874b, Zfp879, Zfp882, Zfp90, Zfp91, Zfp92, Zfp93, Zfp930, Zfp932, Zfp933, Zfp935, Zfp936, Zfp938, Zfp94, Zfp940, Zfp942, Zfp943,
Zfp944, Zfp945, Zfp946, Zfp947, Zfp948, Zfp949, Zfp950, Zfp952, Zfp953, Zfp954, Zfp956, Zfp958, Zfp959, Zfp961, Zfp963, Zfp964, Zfp971, Zfp974, Zfp975, Zfp981, Zfp982, Zfp984, Zfp988, Zfp994, Zfp995,
Zfpl1, Zfpm1, Zfr, Zfr2, Zfx, Zfyve1, Zfyve16, Zfyve19, Zfyve21, Zfyve26, Zfyve27, Zfyve28, Zfyve9, Zgpat, Zgrf1, Zhx1, Zhx2, Zhx3, Zic4, Zik1, Zkscan1, Zkscan14, Zkscan16, Zkscan17, Zkscan2,
Zkscan3, Zkscan4, Zkscan5, Zkscan6, Zkscan8, Zmat1, Zmat2, Zmat3, Zmat4, Zmat5, Zmiz1, Zmiz2, Zmpste24, Zmym1, Zmym2, Zmym3, Zmym4, Zmym5, Zmym6, Zmynd10, Zmynd11, Zmynd12, Zmynd15, Zmynd19, Zmynd8,
Znfx1, Zng1, Znhit1, Znhit2, Znhit3, Znhit6, Znrd2, Znrf1, Znrf2, Znrf3, Znrf4, Zp3r, Zpbp2, Zpr1, Zranb1, Zranb2, Zranb3, Zrsr2, Zrsr2-ps1, Zscan10, Zscan12, Zscan2, Zscan20, Zscan21, Zscan22,
Zscan25, Zscan26, Zscan29, Zswim1, Zswim3, Zswim4, Zswim5, Zswim6, Zswim7, Zswim8, Zswim9, Zup1, Zw10, Zwilch, Zwint, Zxdc, Zyg11b, Zyx, Zzef1, Zzz3
